negative regulation of Notch signaling pathway (GO:0045746)
Rattus norvegicus, miEAA, GO Annotations indirect mature

microRNAs (2):
rno-miR-30b-5p, rno-miR-127-3p
